Developmental Disabilities
Homo sapiens, Enrichr library DisGeNET

Set type: genes associated with a disease
Resource: https://www.disgenet.org

Genes (168):
ACP1, ACTB, ADSL, ANOS1, ARFGAP1, ARSD, ARX, AS3MT, ASXL1, ATP2A2, ATP2C1, ATRX, BBS2, BCL6, CAMKMT, CBL, CDKL5, CHD7, CHRNA4, CILK1, CKAP4, CLN3, CNTN4, COG6, COLEC11,
CPA6, CREBBP, CSPP1, DHCR7, DIO3, DLG2, DLK1, DOCK8, DRD2, EGFR, EHMT1, EIF2B1, EIF2B2, EIF2B4, EIF2S2, EIF4E, ELN, EPHB2, EXT2, FGD1, FMR1, FMR1-IT1, FOXC1, FOXF1, FOXG1,
FOXL2, FOXP2, G6PC3, GDF3, GJB2, GJB6, GLI1, GLI3, GLYATL1, GNAS, GTF2IRD1, HCCS, HIC1, HIRA, HNF1B, HRAS, IGF2, IKBKG, IL10, JAG1, KAT6B, KCNC3, KCNK9, KCNQ2, KCNT1,
KPNA7, KRAS, LINC00299, LINC01081, LINC01082, LRP2, MAP2K7, MAPK1, MASP1, MECP2, MEIS1, MID1, MIPOL1, MTHFR, MYO18B, NANS, NF1, NIPBL, NOTCH1, NOTCH3, NR0B1, NR4A2, NRAS, NRXN1, NTRK2,
OFD1, OPN1LW, OXT, PAG1, PCBP4, PDE4D, PDLIM1, PEG13, PITX2, PKD1, PLA1A, PLAGL1, PLG, PMM2, PMP22, PNKP, PQBP1, PRRT2, PTCH1, PTEN, PTPA, PTPN11, RAC1, RAD51, RAI1,
RARA, RBM20, RET, RNU4ATAC, RPE65, SETD1A, SHANK3, SHH, SLC17A5, SLC2A1, SLC33A1, SLC4A4, SLC6A8, SMAD4, SMC3, SOX10, SOX11, SOX2, SPECC1L, SRPX2, STAMBP, STX1A, TAF1, TBK1, TBL1XR1,
TBX1, TBX2, TBX3, TCF4, TGIF1, TMCO1, TP63, TPP1, TRIM32, TYR, UROD, USP9X, UVRAG, VCP, VPS13B, ZACN, ZBTB7A, ZEB2
